Phenotype: fast-twitch skeletal muscle fiber contraction
Species: Danio rerio
Database: ZFIN single-gene phenotypes, by affected structure or process
Description: A process in which force is generated within fast-twitch skeletal muscle tissue, resulting in a change in muscle geometry. Force generation involves a chemo-mechanical energy conversion step that is carried out by the actin/myosin complex activity, which generates force through ATP hydrolysis. The fast-twitch skeletal muscle is characterized by fast time parameters, high force development and fatiguability.
Identifier: GO:0031443
Synonyms: fast-twitch skeletal fiber contraction; fast-twitch skeletal fibre contraction; fast-twitch skeletal muscle fibre contraction; fast-twitch skeletal myofiber contraction; fast-twitch skeletal myofibre contraction
Parent terms: is a twitch skeletal muscle contraction
Aspect: biological process

Genes whose perturbation gives this phenotype (3):
- ryr1b (ryanodine receptor 1b (skeletal)): (process quality) WT + MO4-ryr1b ZDB-PUB-110523-19; (decreased occurrence) ryr1b<mi340/mi340> ZDB-PUB-070711-8
- chrna1 (cholinergic receptor nicotinic alpha 1 subunit): (decreased rate) chrna1<dtbn12/+> ZDB-PUB-120608-4
- flii (FLII actin remodeling protein): (process quality) WT + MO1-flii ZDB-PUB-110523-19
